Organism: Drosophila melanogaster
Source: FlyBase phenotype annotations (phenotypic class, or the anatomical structure affected)

Genes whose perturbation gives this phenotype (1):
- nub (nubbin): nub<2> PMID:17220884

Phenotype: antennal lobe glomerulus VA2
Ventral anterior glomerulus of the adult antennal lobe. It lies medial to glomerulus VA3 and ventrolateral to glomerulus VM2. It is larger in males than females (Grabe et al, 2016).
Identifier: FBbt:00003942
Synonyms: antennal glomerulus VA2
Parent terms: is a adult olfactory antennal lobe glomerulus
